# TG(20:0/22:0/20:3n6)

Organism: Homo sapiens
Source: Harmonizome dataset HMDB Metabolites of Enzymes
Set type: metabolite
Association: protein-metabolite associations by manual literature curation
Measurement: association by literature curation

Genes (34):
- APOA1 (apolipoprotein A1)
- APOA4 (apolipoprotein A4)
- APOA5 (apolipoprotein A5)
- APOB (apolipoprotein B)
- APOC3 (apolipoprotein C3)
- APOE (apolipoprotein E)
- CD36 (CD36 molecule (CD36 blood group))
- CEL (carboxyl ester lipase)
- CES1 (carboxylesterase 1)
- CETP (cholesteryl ester transfer protein)
- CPT1A (carnitine palmitoyltransferase 1A)
- CPT1B (carnitine palmitoyltransferase 1B)
- CPT2 (carnitine palmitoyltransferase 2)
- DGAT1 (diacylglycerol O-acyltransferase 1)
- DGAT2 (diacylglycerol O-acyltransferase 2)
- LIPA (lipase A, lysosomal acid type)
- LIPC (lipase C, hepatic type)
- LIPE (lipase E, hormone sensitive type)
- LIPF (lipase F, gastric type)
- LIPG (lipase G, endothelial type)
- LPL (lipoprotein lipase)
- MGLL (monoglyceride lipase)
- MOGAT1 (monoacylglycerol O-acyltransferase 1)
- MOGAT2 (monoacylglycerol O-acyltransferase 2)
- MOGAT3 (monoacylglycerol O-acyltransferase 3)
- MTTP (microsomal triglyceride transfer protein)
- P4HB (prolyl 4-hydroxylase subunit beta)
- PLB1 (phospholipase B1)
- PNLIP (pancreatic lipase)
- PNLIPRP1 (pancreatic lipase related protein 1)
- PNLIPRP2 (pancreatic lipase related protein 2 (gene/pseudogene))
- PNPLA3 (patatin like domain 3, 1-acylglycerol-3-phosphate O-acyltransferase)
- PNPLA4 (patatin like domain 4, phospholipase and triacylglycerol lipase)
- SLC27A1 (solute carrier family 27 member 1)

Link: http://www.hmdb.ca/metabolites/HMDB45621
